Compound: S-33084
Species: Homo sapiens
Database: Probes & Drugs

Targets (7):
- DRD2 (dopamine receptor D2): cellular pActivity 7.5
- DRD3 (dopamine receptor D3): cellular pActivity 7.64
- HTR1B (5-hydroxytryptamine receptor 1B): antagonist; biochemical pActivity 6.1
- HTR1D (5-hydroxytryptamine receptor 1D): antagonist; biochemical pActivity 6.9
- HTR2A (5-hydroxytryptamine receptor 2A): antagonist; biochemical pActivity 6.0
- HTR2B (5-hydroxytryptamine receptor 2B): antagonist; biochemical pActivity 6.8
- HTR2C (5-hydroxytryptamine receptor 2C): antagonist; biochemical pActivity 7.1
